peptidyl-serine autophosphorylation
Homo sapiens, Harmonizome dataset GO Biological Process Annotations 2025

The phosphorylation by a protein of one or more of its own serine amino acid residues, or a serine residue on an identical protein. (Gene Ontology, GO_0036289)

Link: http://amigo.geneontology.org/amigo/term/GO:0036289
Set type: biological process
Association: gene-biological process associations from curated gene annotations
Measurement: association by literature curation

Genes (9):
ATM, DYRK1A, ERN1, FPGT-TNNI3K, MAP2K2, MARK3, PIKFYVE, PINK1, RIPK1
